# Elevated circulating chitotriosidase activity

Organism: Homo sapiens
Source: Human Phenotype Ontology gene annotations

Increased activity or concentration of the enzyme chitotriosidase. Serum chitotriosidase is a biomarker that has shown high specificity and sensitivity in patients with sarcoidosis.

Genes with this phenotype in their diseases (1):
- PSAP (prosaposin): Atypical Gaucher disease due to saposin C deficiency (ORPHA:309252, frequent)

Identifier: HP:6000611
Parent terms: is a Abnormal circulating enzyme concentration or activity
